BATF (part 1 of 2)
Homo sapiens, Harmonizome dataset ENCODE Transcription Factor Targets

basic leucine zipper transcription factor, ATF-like. The protein encoded by this gene is a nuclear basic leucine zipper protein that belongs to the AP-1/ATF superfamily of transcription factors. The leucine zipper of this protein mediates dimerization with members of the Jun family of proteins. This protein is thought to be a negative regulator of AP-1/ATF transcriptional events. [provided by RefSeq, Jul 2008] (NCBI Entrez Gene Database, 10538)

Link: http://www.ncbi.nlm.nih.gov/gene/10538
Set type: transcription factor
Association: target gene-transcription factor associations by binding of transcription factor near transcription start site of gene
Measurement: transcription factor DNA-binding by ChIP-seq

Genes (4411):
NID1, RBAK-RBAKDN, IL6, C3orf18, MARCKS, LOC100132352, HPD, SNORD49A, MYOF, H3C12, FLJ42627, CCDC107, HEPH, LOC100630918, SEPHS1, PAFAH2, LRIF1, PLCB1, CD160, FAM13A, SNORD101, ZNF708, PARPBP, SEPTIN7P9, ANKRD26,
PFN1, MVD, PTPRC, MAFF, ZEB2-AS1, FAM157B, GPR34, TRDMT1, TOB2, FABP3, CYP1B1-AS1, MYC, ADAR, OSR2, ATM, GNB2, NOMO2, MRPL14, CYBC1, SKA3, AP4B1, MIR3155A, BLOC1S6, MTMR4, NIF3L1,
CD93, CCR10, GINS1, DDX1, UBE2Q2P1, SGF29, SLC31A1, SPOP, EIF1, DENND1B, ELOVL5, MDP1, ZNF596, MLLT11, SNX17, PNRC2, AKAP13, LCE3E, MZB1, PCK2, RGS16, UBE2Q2P2, PRSS42P, TCTA, PRC1,
ASPHD2, TBPL1, ZNF366, ZNF195, LRRC37A3, DGLUCY, SNTB2, GDE1, TTC7A, MED23, IER5, ATG101, DNM1P41, RGL2, STX3, DTX2, GTSE1-DT, ZNF691, TUBA4B, SLC41A3, H4C13, FYTTD1, LOC100506804, SEC11A, LOC100270746,
UBC, H1-4, ATP5F1E, TYW1B, KYNU, TMEM50A, TDP1, CHKA, SYK, LIPN, LOC100130357, LOC643770, ZNF658, LOC613037, H2AC20, WASHC3, LINC00235, SNORD75, WDR31, LNX2, PPIL1, DNAJC14, VPS9D1, AP2S1, API5,
ANKRD46, BTRC, FNTB, CCDC71L, PTOV1, CHD2, MIR4521, WSB1, BCL9L, PHC3, CEP68, DNAI7, NRIP1, KATNAL1, SNORD54, CAPS2, CCNG1, CDK4, SNORD70, TACSTD2, UBE2H, FGR, COMMD2, RAB7A, JUN,
CDV3, TRMT44, ZNG1E, CERS2, MCM3AP, SUGCT, MBTPS2, PTPN23, RBAK, ITGB2, MLKL, ACTR5, ANKRD20A4P, NPHP4, SNAR-C3, FKBP15, DDX21, LCTL, C10orf95, TSPAN18, FANCC, IL11RA, CD109, RUFY3, MIR548C,
CD96, HYCC2, LTN1, SMIM12, FCRLA, H3C2, DEGS1, VAV1, SERP1, DIXDC1, MIR3662, STAG3L1, MIA-RAB4B, USP36, CD59, IL4, GMEB2, CTAGE7P, PCLAF, DUX4L6, PSMB3, LOC441455, EGOT, TTC3, ETFDH,
SCARNA13, MIMS1, MTX1, SIGLEC10, GUSBP2, HSPA6, TSPOAP1, ASCL1, RGS6, C18orf32, GTF2H3, GCSAM, MIR4638, RCOR3, MIR296, ELF1, SYNPO2L, SRD5A1, ZNF770, TIGAR, SWAP70, GSDME, KCNK17, RPL13A, YWHAZ,
FAF1, ATF4, RABAC1, UTP3, INO80B-WBP1, HCFC1R1, GBP1P1, MIR4708, LOC100129046, ARL5A, SH2D1A, PLEC, DENND3, CCR1, RASGEF1C, TNFRSF14, KCTD6, FAT2, LSM6, ZNF341, CXXC5, NFKBID, TSPAN12, NDC80, MIR1324,
NDUFAF7, PLOD3, HCG11, LGALS9B, RIOK3, SNORD93, PSMD7, SLC25A23, MAGOHB, EMC7, CPEB2, TPP1, NR1H3, FCER2, ERP29, TVP23C-CDRT4, INTS10, PSG9, AAAS, TMEM41B, RLIM, UBXN6, MIR3153, DSTYK, SCAMP2,
SNORA50A, GBP6, MIR4461, USP10, IFT56, SLC35B2, ATF7IP, ALDH6A1, ERCC6L2, H3C7, GOLGA1, PMS2P1, MTFR2, TMEM39A, ALCAM, BMAL2, NCBP2, DOLK, SAA2, OR2V2, FAABTP, MED18, HLA-DQA1, LINC00339, CIMAP1B,
LOC100507472, ZNF490, DNAH1, CAMK2D, MRPL15, ZNF385C, AVPR2, STAT3, LZIC, TCF25, LOC728175, TIMM17A, NUP107, CD226, STEAP1, DCLRE1B, EXD2, FKBP2, CASP1, ITGAX, MPHOSPH9, TMEM41A, VPS37C, CEACAM19, MIRLET7I,
LOC100506178, SFT2D3, GAS5, BMPR2, CXXC4, IPCEF1, IFIT2, ATXN2L, MTIF2, NFKBIL1, ATF6, STK17A, HSD3BP4, RNF123, PPAN-P2RY11, SYT12, SCARNA3, TJP1, MED13L, CD68, SMARCAD1, TYW3, MED22, SYNE2, APOLD1,
PSPH, PSMB2, CCDC7, KIF3A, RTF2, NUP188, BRF2, NLE1, LOC339807, RBM15, PGM5P2, MIR4530, SCYL3, ZBTB10, CD27, CSK, ATP1A1-AS1, LILRB1, SYT14, ARF4, NAT10, PGM2, RSBN1, TICAM2, REXO4,
F8A3, TBC1D22A, SLX1A-SULT1A3, MIR4435-2, FASTKD5, MANEA, MARCHF7, ZFAT, BTG4, SLC25A36, SGPP2, F8A2, PLAAT2, STYK1, SPATC1L, LOC100499194, C1QTNF3-AMACR, FOXK2, SNORD36B, RPL36AL, FERMT3, FSCN1, LINC02389, C9orf43, TM9SF3,
PURA, LRRC56, MSC, NUB1, KMT2C, POLR3B, LMBRD1, VDAC3, LOC641367, JAML, ZSWIM4, PBK, LAP3, NSUN5P2, DYNLT1, SLC25A13, DAP3, TECPR2, LRWD1, PGBD4, PPIL4, NOMO1, PPP2CB, DAPP1, DENND4A,
SLC39A3, TYMS, MFSD12, TM2D3, PIP5K1B, RLN1, CCDC50, BARD1, ZNF417, ZNF335, ZPBP2, NSL1, SAG, IL6ST, RIF1, SFRP4, HNRNPK, CDCA2, AMD1, DMTF1, SLC35E1, NUCLEOLIN, RPS8, CCDC57, HIVEP1,
TPT1, LCK, NME3, CARD8, H2BC4, PTK2, ZNF613, EIF2B5, RPL23AP53, LINC03042, MGAT2, H2AC15, SLC36A4, CPSF1, KLF7, DXO, LIG4, BMS1, VPS4A, CHORDC1, RRN3, MTRNR2L2, ZBTB7B, SERBP1, SNHG4,
CASP8, BYSL, ZNF717, COA1, DIDO1, OR7E91P, SNAR-A7, PET117, C12orf71, RUNX1, WWOX, CTSC, RASL11B, SYAP1, SMARCC1, CD5L, GPR15LG, JAK3, MIR548AD, INTS9, UTS2B, RGS18, IFITM1, MIR4796, SCT,
BTAF1, POLR2J, ISCU, TLCD4, KIF13A, WDR70, MAP1LC3B2, AP1G1, UTP23, RINT1, SZRD1, TRPC4AP, CSTF1, CKS2, RUFY4, TAF7, TSACC, CENPBD1P, EIF4A3, PARD6A, MIR623, C11orf24, ZMYM1, SARAF, SIK3,
CLTA, FAH, SNORD44, MYO1F, PRDX1, MIR17HG, AGPAT2, FOSL2, ZNF276, GBP1, CPLANE2, ZBTB41, SLC7A11, RNF103-CHMP3, ZNF700, RAP1B, MIR3184, CSF3, CCT6A2P, RRN3P1, RMRP, FTL, SLC39A9, GTF2H2C, RPS2,
SF3B6, LCP1, CCL4, PROB1, NADK, ST3GAL5, WDR25, RDX, FCRL2, ANKRD33B, NFKBIZ, CLEC2A, MIR34B, THG1L, OGFOD2, CRELD1, MTPN, DUSP12, C22orf39, SACM1L, GBP4, POLR2A, PPM1M, RPP30, LOC731424,
PRDM10-DT, LARS1, IL21, SERPINF1, LSP1, GTF3C5, CIPC, UBE2E1, LOC652276, SAR1A, TCF7, ATAD2, MTERF4, ATOSB, UBB, KRCC1, PRPSAP1, TGIF2-RAB5IF, TLR5, RNF213, CR2, RNASET2, LRP12, TICAM1, RBMS3,
LOC440028, LRP10, GLRX5, GPHRB, P4HB, ZNF799, SLC75A1, CENATAC, H4C12, MRPL57, PRAMEF4, PRAMEF9, MAP6D1, RNU4ATAC, SNAR-A14, IL13, TGS1, PGM5, MIR23AHG, CXCR4, INTS6, KLC1, NME1-NME2, CYSRT1, ARSB,
NINJ1, SNORA16A, EME2, MCM7, FAM117B, RPL21P28, SH3BGRL3, MMAA, UCKL1, CCL3, TFAM, TRAF4, WDR59, ACP2, BLMH, MIR602, DDX11L10, MIR659, FAM86B1, MIR4697, SLC37A2, RPL12, MRPS14, SECISBP2, METAP1,
FAS, SNORA57, CEP63, CD5, RPL21, FGF11, PLD3, MRPS31, RSAD1, ZBTB17, FAM90A1, CAMKMT, PPP4R1, GTPBP1, SNORD29, CISH, ANKRD36, POM121C, CDK5RAP1, EXOSC9, CD28, GOLT1A, RPPH1, DNAJC27-AS1, MPPE1,
CLPP, ENC1, TMEM248, COTL1, TYMP, CENPS, MIR4440, ZBTB37, TBC1D2, RPS3A, LNPEP, EIPR1, C2orf42, JUND, EEF1AKMT2, EIF1B, GIMAP5, GPR183, RAB29, METTL2B, DDTL, DIAPH2, CDC42SE2, TLE4, TXNL1,
RGS14, GTF3C3, MIR1244-1, TBC1D30, ZNF622, IRAG2, RELT, TMEM95, MAP3K7CL, ZNRD2, CARD17P, SNAR-A1, RICTOR, MIR4744, FAM86B2, KRT10-AS1, ASB7, GNPDA1, INTS7, HROB, TXLNB, RTEL1, ACTR1B, MTREX, IMPDH2,
PIK3CD-AS1, SP140L, ZEB1-AS1, CUTA, LAMP3, NBPF10, SNORA41, DDRGK1, FAM3C, VIM, HMGCL, SAXO2, BRWD1-AS1, FABP9, MAML2, SPATA4, LOC100630923, H2AC4, DUX4L3, MRPS15, SEMA7A, TMPO, H2BC5, KBTBD7, PTPN22,
COQ4, NDUFB10, LOC152225, LOC728613, METAP2, WDR76, LOC100288069, CHCHD7, RBM48, FGF14-IT1, DCTN6, S1PR1, CCR7, MIR548N, DHRS4L1, MTRNR2L6, MARCHF3, EMC4, RAD51AP1, WASHC2A, LRCH1, AQP3, OCSTAMP, FOXD4, LOC100506746,
FBRS, USPL1, FAM162A, KRTAP4-2, NR2C1, PARP2, INSM1, BPHL, ARL6IP1, LOC645513, STX12, INO80E, FGFBP3, TRAM1, PLEKHA8, FAM86EP, MAST3, POLD4, TAF5, UMPS, MATR3, GLO1, ME1, UQCRH, NMD3,
MFAP3, PXK, RHOA, LGALS8-AS1, UMODL1, MRPL48, SNHG32, C16orf54, HNRNPA1P10, AGBL3, MEOX1, IDE, HSP90B1, ARID5A, BLOC1S1-RDH5, FAM157A, POGZ, CFAP69, ISX, DCAF17, LINC00426, STARD3NL, IFT57, CIITA, CYB5D2,
HSD3B7, SNAR-A12, COX15, FBXL17, MIF4GD, C19orf48P, CFLAR, ZNF790, IL18RAP, IFT46, RNASE10, RAB8B, NDUFAF1, MYH15, APOBEC3G, MIR4712, SCRIB, CFAP43, TDRD1, S100A2, DUS1L, EBF1, RBM15B, NBN, MAN2C1,
GRK4, LOC389906, PRMT2IP, KDSR, ZNF217, ABCC12, RAC2, MAN1B1, THSD1P1, H2AC16, MED8, ZHX2, LOC653160, ABI1, ZNF165, COQ5, MTG1, COX20, NOXA1, CENPS-CORT, ALKBH4, GADD45A, SPTBN5, NBPF15, AARS2,
FUS, TRMT61B, SLC2A1, RPF1, SMPD1, USP9X, ATF1, NEK1, TSHZ2, TBL2, TIMM23, EIF4G2, NDUFS3, IL10, CUL3, MMACHC, TIMCC, GTPBP10, IL22RA2, NSMCE3, PMF1, SHQ1, ZNF784, H2BC17, EIF4H,
MIR4435-1, KLHL6, VPS33B, RAB5A, ENAM, ZNF696, TIAL1, EMP1, MEF2A, HIC2, TVP23C, YES1, CLU, CLDN12, LOC100287036, ZNF821, ZKSCAN2, OTOAP1, ZNF443, EIF3M, MIR3180-4, CDK9, TUBA1C, RBBP5, MMP9,
PTPN7, NUDT9, TMTC2, CDK13, DHX36, RPL22L1, DENND1A, LOC642361, CSNK1G2, ATXN2, MYL6B, RHOF, RTTN, ARMH3, LOC642846, SLC13A3, LOC100288637, ILRUN, CLECL1, NVL, RUMY4, F8A1, MIR2861, VTRNA1-2, EIF2S2,
TSPAN1, H2AC6, PGAP1, TRIB1, MTRF1, PRNP, ST8SIA4, UQCRQ, WDR87, CEP128, SDAD1, HIVEP2, H2BC7, PPP2CA, RNF149, METTL25, RNF217, BCL11A, PLEKHM3, NDUFB1, EIF5B, CDH17, MINPP1, RASA4CP, RANBP9,
IFT38, ANG, FLJ25758, SSBP1, SLC39A13, NR1H2, RSRP1, ERLIN2, GPX4, CAP1, SPOCK3, PSMB8, TIMM44, MGME1, MIR3938, HCST, PPIE, RPS6KC1, ST7, SLC30A1, TRMU, CEBPZ, SMIM19, PPHLN1, SNORA71D,
USP32, RFX5, KCNN4, PMS2P2, MCM6, ZNF512B, LHFPL2, HBS1L, ZNF594, FAM86C1P, ZCWPW1, RAN, MIR3191, CCDC157, TTC1, H3-3B, CYP4F8, HNRNPDL, SERTAD2, IFT20, KAT6A, CCDC13, MEMO1, CUTC, MACC1,
SPATA6L, SERINC1, GTPBP3, TSLIG3B, GOLGA3, CCRL2, MAPK1IP1L, UBAP1, CANX, PUS10, EVI2B, MT2A, CSTPP1, EXOSC3, MIR7-2, SNORA80B, MRPS34, SMN2, STK3, SLC6A16, ANGPTL6, DPH7, FOXN2, XPO6, REPIN1,
RPLP2, CDC42SE1, BCOR, LOC100129931, ZNF408, SNAP47, ARL1, SLCO3A1, AIM2, RRM2, VDR, BICDL1, EEF2KMT, FAM241A, KMO, GINM1, CTC1, FHOD1, AGBL5, TEKT4P2, RASA1, ZFP91, TRIM24, ASPN, RNF166,
OLFML3, LYST, SGMS1, DDN, TYMSOS, KIF3B, BLOC1S1, H2BC21, ELOVL6, ERH, IL12RB1, EDA2R, EIF5, NDUFAF4, VAMP1, PITPNM1, GTSE1, DCLRE1C, CIDECP1, NEURL3, RRN3P2, MORC3, DENR, ST8SIA1, DUSP22,
LOC642236, TRAPPC3, BORCS8-MEF2B, ENO1, APBB3, SMN1, TCTN1, PPIL3, RAB12, LRRC43, ALLC, CTU2, ZNF565, ZFAND1, CFAP97, PMCH, TASL, SSB, TNFAIP1, DNMBP, SERF2, NEDD9, GOT1, ARIH2OS, RCHY1,
ZNF646, EIF2D, SOD2, ERI1, LIN54, MIR3687-1, PSIP1, NFX1, LOC100505478, OAZ3, CRAT, JADE1, TXN2, PSMD12, C2CD5, LAT2, BAIAP2L1, ATP6V1G2, OR6K3, MIR4659A, JRK, SFTPB, FBXO30, MAP3K20, CXorf58,
PTPN4, VPS13C, MATN1, MIR4510, TMPRSS6, IL21R, NDUFC1, MIR3648-1, BLTP2, FMNL3, EIF2A, IL4I1, ACSM5, ACOT9, CCZ1, NCF1, RNF43, EBI3, MCL1, SGK1, SCAF1, PGAP6, KIF27, GPAT4, RBPJ,
RAD52, HMGCS1, SLX9, USE1, MIR4278, GARS1, SIPA1L3, ARHGEF5, RNMT, ZBED3, TM9SF4, MANBAL, LINC00526, OLAH, ZBP1, XCL2, SEC23B, FOXJ3, PEX39, MAFG, PUS1, EFL1, TXNDC15, H2AB2, ACTR3,
MIR3613, NMNAT1, MIR27A, TCTN3, HSPD1, PEX26, SUMF1, DCANP1, SPNS1, LINC00467, UCHL3, PAPOLG, ARHGAP24, TAPBPL, EEF2, ANKRD20A2P, PGD, ELOC, SRGAP2B, SNORD58B, EHD1, CLK4, ART3, TXNL4A, TRIM23,
HADHB, TMEM156, EIF2AK4, DDX51, LSM10, COL6A4P1, GRK3, NQO2, B4GALT5, GTF2IRD2, CCDC134, ABCA12, ATP10D, ZNF561, AIG1, PKM, H3C8, TUBB8, SRGAP1, HOTAIRM1, DUSP4, NEK8, FBXW9, SH2D3C, HSCB,
ABCB4, SNORA44, HMMR, BLTP3B, H3C4, MIR3155B, CDC50CP, JMJD4, SCAND1, NCF1B, RAB3GAP1, TFG, SKA1, SYNCRIP, LOC100506083, CCL4L2, SCAF11, AIP, LOC389247, ANO8, PLEKHG2, MIR760, TACC1, PARP8, CCL3L3,
SNX11, ERCC6, CFLAR-AS1, TMEM191C, SPANXN5, GLS, FOXF1, LOC90784, INO80B, RSL24D1, FAM234A, SREBF2, EEA1, HSPA1L, SMARCD2, SPDYE6, TMEM208, ANKRD13C, DHX29, B3GALT4, COL16A1, CEBPB, SMPD4, TRA2B, HMGXB3,
SFT2D2, PFN1P2, CPSF2, NGRN, KBTBD4, CD74, EIF2B4, H2AB3, FBXO4, MTX2, SYTL3, CMKLR1, POM121, C3AR1, RASA2, NCK2, ULK4, DDX12P, TM7SF3, IL24, ANKRD13C-DT, MEIG1, LCP2, ZNF800, SIT1,
UNC45A, HORMAD2, SPDYE5, GUSBP3, DHTKD1, H2AC13, NUP98, CEPT1, MIR3175, AQP7, STOML2, HSPA13, NT5C2, GCNT1, LOC100507156, MCC, TSPAN33, DNTTIP2, MAPK1, CAAP1, URM1, OSBP, HACD3, SP100, BBS1,
NDUFB3, ZNF252P-AS1, KAT7, MRPL21, SAMD1, MIR3975, TMEM170A, NANS, NPAS4, HADHA, DGCR6L, DPP8, PKN2, NCOA2, NR4A3, KCTD7, SPAG7, HGSNAT, CAMSAP1, GTPBP4, MYBL1, SNORA50C, CCSER2, METTL4, B3GNT1,
OXSR1, RHOQ, CASP10, SCARB2, PAWR, DDX54, BLNK, MIR3926-1, CCDC144A, FAM66D, CWC25, USP7, GLRX2, FLJ42351, PCSK7, NPAT, PRPF40B, RBL1, ATXN1, VAMP5, TRIM46, NFU1, SMG7, CTBS, TRMO,
LINC00174, LOC100507600, MIR3180-5, ARL5B, ZNG1F, PDXDC2P-NPIPB14P, AUP1, ICAM2, MIR604, MIR548H4, ANKRD20A3P, PSCA, SMAD3, MIR4715, ZNRF2, OGFRL1, MARCHF4, PARP14, MIR548Z, SNRPE, RPL23AP7, LOC154761, HERPUD1, THOC3, MAP3K1,
UFL1, PIK3CG, PI4KAP2, FNBP1, TMEM191B, COX8A, MOXD1, HIC1, CYP2R1, SNORD49B, SIM1, KCTD5, CFHR3, TMTC4, TRIP11, SMG8, SNORD46, PHF24, GALC, CHD1L, CHRM1, WDR11, ZFP36L2, ITPK1-AS1, UTP6,
DMAC1, DUX4L2, GABPB1-IT1, EPC2, FEM1A, H3C13, BUB1B, TFPI, CASP7, SNHG11, MDM4, ZZZ3, TMA16, PRPF38B, LINC00265, ZFP69B, SNORD56B, TNFAIP3, BAZ2A, SUB1, TRIM38, DNAL4, B3GAT3, ZNF410, LOH12CR2,
RO60, MAVS, SNORD26, XBP1, SNAR-B1, TNPO1, TTC32, IDH3B, LOC100093631, APOL2, SNORD74, DDX18, STK17B, PGAM1, FNDC3B, NUBPL, DCUN1D5, SUCNR1, ICAM1, RUVBL1, ZNF791, TMEM147, SLC35B3, SLC7A5P1, POLR2J2,
ZNF705G, ANKRD20A5P, LOC100505912, TMOD1, COL4A4, ZFX, TSEN15, IGFLR1, SLC7A5, MRPL45P2, PHB2, SEPTIN7, SNHG9, STX16-NPEPL1, APOBR, CSH2, IL10RA, PRRC2C, HACD2, LUZP6, CLDND1, GFM2, MIR24-2, PEA15, MIR3124,
SETBP1, H2BC20P, WDR1, SCRN1, TGFB3, STX11, CRYZ, HMGXB4, CHAC1, TMEM14B, CCR9, MIR223, B3GNT7, VCP, UBXN4, QTMAN, TNFRSF17, YTHDF3, ARID2, C12orf42, DERL1, BBS10, MRPS11, CCR5, BCL2A1,
RCC1, FRYL, PPFIBP2, H4C11, NGLY1, RCSD1, WDFY2, CEACAM3, ICE2, APBB1IP, OIP5, COLCA1, ZBTB40, TREM1, CCZ1B, ASXL1, LEMD2, HYI, WASH3P, EXT1, DUX4L7, KNTC1, MIR4526, CCNC, EHBP1L1,
RB1CC1, CHEK2, AMT, NAPG, PLEKHB2, GPX1, RUNX3, DSTN, TRIM25, CTAGE1, POLM, VEZF1, RBM28, ID3, LOC442132, TVP23B, SLC67A1, GUF1, MIR3198-1, ZBTB47, HSPE1, ZKSCAN8, NIBAN3, DOT1L, FRAT2,
SNAR-A3, MIR3665, REEP5, NEK6, PDIA6, ST7-AS1, JOSD1, PARP4, RRAGC, FRA10AC1, SEC22B, NCBP3, CEP120, HERC2, GPR55, NSG2, DOC2GP, ANXA1, RCE1, PRAMEF5, WASF2, TMEM134, CDC42, H2BC15, KRTAP21-3,
CXCR3, RNASE4, NUP54, LOC100128682, MIR4651, HSD17B7, KDM4C, ANKRD36B, CFAP68, AANAT, BANF1, CCDC59, TUBA1B, PHLDA2, PVT1, MIR1184-3, NAPA, CCAR2, PLA1A, HEXIM1, BOLA2, SRP19, SLC9A1, H1-3, DCAF8,
NMI, RPL37, C21orf91-OT1, PURB, TMEM230, LIMS3, CDK11B, APOL6, IDS, NUFIP2, MARK2, DUSP10, LINC00240, METTL9, LMNA, ARV1, PPP2R5B, PILRA, CYB5R4, PPAN, TSFM, MNAT1, LPAR5, H4C5, CASTOR1,
FECH, CRCP, TPD52, FUBP1, ZNF12, LTA4H, SNRPB2, KIAA1586, CD164, EGR2, CBX6, RNU12, C12orf57, WDR19, CEP192, WHAMMP3, PA2G4P4, NMT2, SLC38A6, EPHA2, HLA-L, ADGRG5, ELK3, MTHFD2, LUC7L2,
TREML2, NOL9, RRP8, MPC2, TMEM109, MIAT, TBC1D19, CD200R1, SNORA17B, COX16, CAMTA1, GAPVD1, ABHD13, TP53BP2, LRIG2, G3BP1, NABP1, TNIK, NUDT6, PIGL, UBXN11, CNPY3, FAM66B, NSFL1C, RNF11,
VSTM4, POU2AF1, NAMPT, TIPARP-AS1, CCT6A, LOC143666, MIR4505, ZMPSTE24, GTF2F2, SPAG8, HERC2P2, SDHAF3, SNORD76, THAP9, GTF2IRD2B, STEEP1, LINC00273, SMAP2, FRK, RGPD5, BACC1, MAGOH, C19orf47, HIGD2A, MS4A6A,
ZSWIM7, PSD4, MBD2, RABL2A, BMF, CERT1, H2AB1, FAM86DP, TTLL12, H2BC18, SDCCAG8, WTAP, IFNA13, H2AC11, UGT2A3, TBC1D25, METTL18, MCFD2, CDH24, AMN1, PDCL3, ATR, FANCA, LIN52, ASB10,
ETV3, ANKRD20A1, MIR550A1, LOC100190986, MIR759, TRMT112, STX6, ACTA2, MIR423, OPA1, MCM4, USO1, ZFP36L1, MIR320C1, TOP3B, TNFSF13B, SERF1B, TSKU, LOC100287042, ANGPTL3, ENO3, BSDC1, TBC1D32, GUCA1B, PDXDC1,
SNRNP27, PAFAH1B2, MCEE, MIR124-3, IREB2, WASHC2C, BRWD1, LIPT1, TFAP2A, BHLHE22, SEMA4D, SASS6, SNORD55, FBXW11, EIF2S3, SNAR-D, TAGLN2, NUDT18, UBALD1, LPXN, NBPF11, CCDC144BP, SCLT1, RNPS1, MTRNR2L4,
N4BP2L2, HOMER1, CGAS, TRMT61A, OGT, TGIF1, CWC22, PCCA, RAB5IF, SLC71A2, DCAF6, ACOX3, FBXO7, C1orf54, ZNF44, SLC1A1, GNG10, TPTEP1, AP3S1, CMTR1, COX19, STARD3, TMEM63B, ABL2, PHRF1,
SNORD104, DDX55, NDUFB7, CYCS, PJA2, SRCAP, TKTL2, TCEA1, GADD45B, GSK3B, GXYLT1, CEACAM6, SEPTIN6, POFUT3, POGLUT3, AGPAT4, ZC3H10, CLN5, SLC38A2, PREPL, OXSM, VNN2, ERCC1, H4C9, NUTM2A,
EFCAB13, DUSP14, IRF4, ARHGAP15, P2RY10, PYCR3, AHI1, PPTC7, NOP16, PPP1R9B, CEP57, C20orf204, PDE7B, TBL3, ETV5, ADNP, SNORA37, ZNF500, INTS2, RAD54L, WDFY4, NKAPP1, NUTM2D, NKG7, GBE1,
RNF168, TMEM255A, SERHL2, CALM2, NUF2, MIR4645, ACSF3, FAM184A, WDR90, MIR3143, TMEM140, SLC11A2, RAPGEF6, IDH3A, PLAAT4, CMC2, BUD13, MDM2, HES4, NME6, DPAGT1, EPC1, DHX8, LOC286359, TMEM175,
ILF2, CGGBP1, TBK1, H3C10, CREM, CCDC97, DENND5A, SLX1B, TTC13, CLEC17A, SBDS, CHMP1B, RNU11, OR4F16, NXNL1, TTC41P, TMX3, CD244, PRKCE, LINC02909, DLG4, POLR3E, KRR1, DEDD2, MTRNR2L8,
DPY19L4, TNFRSF8, MIR4269, NKRF, MIR155HG, MIR1204, RUBCN, FKSG29, SCIMP, ZFYVE26, LDHA, PSG2, SCARF1, VPS33A, RBM25, GARIN5A, FRG1, PCMT1, FAM90A25P, ABHD4, AMMECR1L, PRICKLE4, POP7, GSS, MICU1,
PTP4A2, ZSCAN22, TRPV3, RPL13AP5, YBEY, DTWD1, RPAP3, GORASP2, FFAR1, THBS3, PBX2, SERINC4, AFF1, NT5E, HSDL2, TNFSF9, KIF23, NDP, LOC100128573, SLC26A4, TMEM101, OR4F3, MIR4738, TDG, ASB9,
RGPD8, GHRL, PIGP, PPCS, ANP32E, ZNF37A, ENOSF1, SLC9A8, BANK1, SLC35E3, SNAR-A2, RPS7, TMBIM4, TRIM2, ZNF678, H4C6, EMC3, PPP6R1, C1D, GPR65, FBXO25, MLXIP, LOC100129361, NDUFAF5, NFAT5,
LOC283194, SLAMF8, ZNF639, EIF5A, SLC1A4, SNORA12, GOSR2, MICOS10, KCNQ5, MIR3667HG, MST1P2, ABR, FMNL1, PARP15, AURKAIP1, TIMMDC1, TMSB10, MMADHC, SMDT1, ANTXR2, DNM1P46, SCO2, ERCC6L2-AS1, SBDSP1, COQ7,
PDCD1, EWSR1, LINC01465, ALOXE3, LOC441242, SLX1B-SULT1A4, DHRS4, IFT88, PTK6, AMZ2P1, RPL39, IKZF3, DNASE1L3, LGALS9C, SAMD3, LOC100129083, PXT1, SNAR-B2, MYO1G, DYNLT2B, MIR3180-2, PPP3CB, TSR3, MAGIX, NECAP2,
ZNF843, HERC5, DIPK1A, RASA4, DNAJC16, PANK4, WDR64, NCRUPAR, SPDYE2B, CTH, TOMM22, STX18, LMO2, MYO16, DIAPH1, ZNF530, DDIT4, PEAK3, ITGB8, XIRP1, BTD, LRRFIP2, RFK, TMEM132A, EIF2AK3,
SLC71A3P, TFIP11, LOC100499489, LOC284837, HNRNPLL, SEC24A, PIK3CA, PPM1K, S100A13, KANSL3, SLC27A5, PDIA3, TFF1, C18ORF21, TAB1, LBX2, POLA2, PSG3, PDCD6, MPDU1, EMP3, RWDD1, SLC35E2A, ATP2C1, GREB1,
P2RY12, GPR88, PPIP5K1, C8orf44-SGK3, MTHFD1, FAR1, STAM2, H3C3, AFG2A, JAZF1-AS1, BLZF1, OLMALINC, ABCG1, NFKBIA, ZNFX1, FNIP1, GNPTG, NICN1, BRAF, UBL7, SPAG5, DHRS12, JPX, U2AF1, MIR3180-3,
N4BP1, GALNT5, SRSF5, SNORA48, KBTBD6, RFX1, IRF2BP2, TPX2, ANKHD1-EIF4EBP3, EIF2B3, UBE2I, RAB11A, STX16, SNHG12, GEM, MED15, H2AC17, PTPA, DGAT2L6, PAQR3, ATP5MJ, DDB2, BCL2L1, ZZEF1, PMFBP1,
LOC286190, H2AZ1, TEC, WASHC1, RPS6, DHX40, PTP4A1, FLI1, SMIM20, SMYD3, MIR4439, KCTD20, ELL3, WASH5P, SNX9, ATG16L1, ZNF143, SEC62, LOC100506801, GSTO2, H4C1, TTBK2, REXO1L1P, ETFA, PARP11,
WIPI1, BANP, ABCD2, MIR3198-2, STAB2, CACYBP, PSMA6, NECAP1, H4C3, PEG10, BTG3, FNTA, FAM66C, TFPT, GUSBP1, ANKRD42, ZNF845, ADA, UBE2G1, LOC440600, GNA13, SNAR-C5, ZNF562, PDE8A, REL
